liminal part of alar r1
Mus musculus, Enrichr library Allen Brain Atlas

Set type: genes expressed above or below the brain average in a brain structure
Resource: http://www.brain-map.org/

Up-regulated or higher (301):
Abca1, Acaca, ACSM2A, Adamts2, Adamtsl4, Adipor1, Aida, Aktip, Alg2, Ampd2, Ap1g2, Aspscr1, Awat2, Batf, Bcam, Bcap31, Bche, Bcl2, Best1, Brix1, Btbd2, C11ORF53, C18ORF8, C19ORF45, C19ORF81,
C5ORF63, C7ORF49, C7ORF55, C9orf72, C9ORF89, Ca1, Cacybp, Calcb, Calcr, Cask, Casp14, Cbfb, Cbr1, Ccdc110, Ccdc158, Ccdc87, Ccna2, Cct8, Cd55, Cda, Cdv3, Cdx4, Cfap70, Chat, Clcn5,
Clpb, Cngb3, Col14a1, Comtd1, Coxfa4l2, Cpne1, Cpne3, Crebl2, Crygn, Gip, Ctsw, CYHR1, Dach2, Dbh, Ddx10, Ddx51, Dgcr2, Dnpep, Dusp22, DYNLT1, Eef1akmt2, Egflam, Eif1ax, Ell3, Emx2,
En1, Esyt1, Fam8a1, Fbxl18, Fbxo5, Fbxw10, Fen1, Fkbp11, Fyttd1, Gamt, Gjd3, Glb1, Glis2, Glra4, Gne, Golim4, Gpc5, Gpld1, Gpsm1, Gsdmd, Gtf2a1l, Gyg1, Hars1, Hccs, Hcfc1r1,
Hcrtr1, Hddc2, Hibch, Hsdl1, Iah1, Idh1, Idi1, Igdcc4, Igsf10, Igsf5, Il1rl1, Ing3, Inpp5f, Ipo8, Irx3, Irx4, Isl2, Itpr3, Itsn2, Katnip, Kcng2, Kcnj1, Kcnj14, KIAA1407, Klk10,
Klk14, Larp4, Layn, Leng1, Letm2, Lgals1, Lipa, LOC101928991, LOC390937, Lpcat1, Lpcat2, Lrrc10, Lrrc46, Lrrc49, Maoa, Mapkbp1, Mcam, Mecp2, Med31, Metap1, Metrn, Mogs, Mrpl10, Mrps10, Mrps27,
Muc5b, Mutyh, Mvk, Nenf, Neurod4, Neurog1, Nfatc2, Nfkbib, Nhlh2, Ninj1, Nipbl, Npas1, Npnt, Nsd2, Nsdhl, Nsmaf, Odf4, Or4b1, Ostf1, Ovgp1, P2rx5, P2ry2, Pard3b, Parva, Pdcd2,
Pdcl3, Pdgfd, Pex6, Pfdn4, Pgm1, Pgm3, Pias4, Plau, Plcxd3, Plin5, Pls1, Plxna1, Pnpla6, Polg2, Ppl, Ppp2r2d, Prdx2, Pstpip1, Ptger2, Rab9b, Rac3, Rassf6, Rbak, Rcl1, Reg3a,
Rel, Retsat, Rgs17, Rhbdd3, Rhcg, Rnaseh2a, RNF113A, Rpain, Rpl37, Rpp30, Rps18, Rps20, Runx2, Ruvbl2, Rwdd1, Rwdd2a, S100a13, S100a14, Saxo6, Sc5d, Scamp1, Scgb3a1, Scml4, Sdf2, Senp5,
Sftpc, Shcbp1, Shisal2b, Slbp, Slc10a4, Slc18a2, Slc18a3, Slc29a2, Slc41a2, Slc4a9, Slc5a7, Slc6a2, Smad9, Sncg, Sostdc1, Spaca3, Spdef, Spr, Spsb2, Stk32a, Sumo3, Supv3l1, Surf2, Sync, Tacr1,
Tasp1, Tbc1d8b, Tecta, Tgfbr2, Timm10, Tmco6, Tmem102, Tmem86b, Tnfsf14, Tnks, Top1mt, Lcp1, TPD52L3, Traf1, Trim14, Trim24, Trim42, Tsks, Tspan12, Ttk, Ttc23l, Ttc36, Tufm, Ube2u, Ube2v2,
Ubfd1, Ubr1, Ufd1, Unc5cl, Upp2, Usp6nl, Usp9x, Vamp4, Vegfb, Vezf1, VN1R4, Vsx1, Wdr59, Wnt10b, Wwox, Xk, Zbtb8os, Zcchc2, Zcrb1, Zfp30, Zfp354b, Zfp526, Zfp592, Zfp689, ZNF420,
ZNF449

Down-regulated or lower (300):
Hk3, Adam29, Oit3, Tagln2, Tcl1, Rbm39, Cndp1, Fgf2, Slc22a6, KIAA1751, C8ORF74, Slc14a2, Krt1, Isx, Fgf3, Cpa3, Usp43, Dmbt1, Crp, Atad2, Maml3, Lhfpl2, D2hgdh, Adamts18, Xrcc4, Exoc6,
ZNF613, Mov10, Emp3, Slc11a1, Ercc8, Nfe2l2, Asb2, UGT2B7, Gsto2, Tmem179b, C17ORF104, Polq, Coq8b, C10ORF82, AKR1C4, Proc, Srpk3, Med7, Slc12a7, Mylpf, Tsga13, Atp8b3, Plac1, Zfpl1, Zdhhc23,
Islr, Gemin4, Marchf1, Vangl1, Mpg, Angpt2, Fjx1, Sebox, Rpl27, Crtc2, Sectm1b, Shmt1, Gin1, Slc37a1, Cnot6l, Slc44a3, Fras1, Rpp21, Mybpc2, Plxnc1, Rfc4, Pkn2, Fzd2, Pou4f3, Mixl1,
Slc5a12, Adam20, Tmem144, Rnf169, Cyth2, Tfap2e, Or8d4, Ano2, Mrpl14, Mkrn1, Frmd6, Dytn, Ubtd2, Arg1, Or2c1, Svbp, Hmgb4, Pheta2, Tmem171, Slc16a5, Tbc1d21, Cecr2, Rtn4rl1, C10ORF11, Or4e2,
Cwh43, Ucma, UGT2B10, Fancd2, Gda, Tnfaip2, Ddr2, Cd300lb, Gp6, Cstf3, Ccl22, Hrh2, Gabra4, Cryz, Dscam, Epsti1, Eepd1, C21ORF62, LOC101929327, Slc6a19, Hes1, Ptpn7, Mmp21, Cdk5, Tmem119,
Dlgap1, Cxcl13, Csrnp2, Slurp1, Hrh4, Mrps31, Mtfr1, Slc26a3, Erbin, Gbp7, Trib3, Dhtkd1, Ccdc63, Klf4, Haus4, Krtcap3, Gpr15, Dennd10, TTC30A, Rorb, Mef2c, Otud6a, Cysltr2, Or10p1, Ppm1d,
Sh3yl1, Rangrf, Gpx8, Rasl11a, Ltf, Acot8, Smyd1, C9ORF43, Cldn19, Wt1, Klk12, Egfl6, Wdr86, Snai2, Ung, Ripk4, Trp53rkb, Cfb, Ydjc, Knl1, Txndc2, Il17re, Emcn, Kcnh3, Slc25a35,
Tpm3, Sec63, Nectin2, Tap2, Alpi, Ccn4, Tmem79, Epor, Hivep2, Lair1, Igfbp6, Cybb, Cst5, Slc6a18, Gsc2, Wfdc9, C19ORF25, Cuzd1, Col22a1, Clec4g, Senp1, Slc10a1, Aqr, Arx, Zcchc9,
Slfnl1, Ehd2, Fermt1, Tbx10, Cdc14b, Foxl1, Cnot8, Slc6a6, Pcdh8, Tas2r142-ps5, Grb7, Spam1, Lrr1, Acvr1c, Eps8l2, Lrrc40, Arid5a, Cd320, Pard6g, Slc16a8, Pigw, SAA2-SAA4, Zfp473, Dhx33, Dctpp1,
Crabp2, Spns3, Septin1, Tnfaip8l1, Unc93a, Adamts12, Lhx2, Zpld1, Il13ra1, Rnpc3, Aspn, Commd1, C2ORF88, Twist2, C1d, Dpt, DEFB116, Mettl22, Crip1, Tex28, Dppa2, Mertk, Foxg1, Wbp2nl, C4ORF22,
Wipf1, Mfsd2b, Cnih3, Gins2, Tmem181a, Sell, OR7C1, Enpp3, Arl13a, Cldn7, Slc16a7, Cradd, Hscb, Osbpl1a, Hacd4, Fbxo6, Itgam, Xkr8, Ap4m1, Pbx1, Cxcl12, Cyb5r2, Setbp1, Ptgs2, C12ORF73,
Unk, Smtn, Alg9, Rnase13, C19ORF67, C3ar1, Vax1, Il34, Pof1b, Rnf2, Gpr33, MMP23B, DUSP13, Nxph2, Tceal7, Islr2, Gtf3c5, COMMD3-BMI1, Tnfsf18, Gtf2h1, Ephx3, Prelid2, Cst11, Pabpc4l
